Organism: Mus musculus
Source: Gene Ontology annotations
Aspect: biological process
Evidence codes: IBA biological aspect of ancestor; IDA direct assay; IEA electronic annotation; IGI genetic interaction; ISO sequence orthology; ISS sequence or structural similarity

Genes annotated directly (11):
- Cav1 (caveolin 1, caveolae protein): involved in, IGI with Ace (occurs in heart left ventricle; occurs in cardiac muscle cell) PMID:25017399
- Csk (c-src tyrosine kinase): involved in, ISO; IEA
- Cyp11a1 (cytochrome P450, family 11, subfamily a, polypeptide 1): involved in, IBA
- Cyp11b2 (cytochrome P450, family 11, subfamily b, polypeptide 2): involved in, IBA
- Gper1 (G protein-coupled estrogen receptor 1): involved in, ISS; IEA; ISO
- Il18 (interleukin 18): involved in, ISO
- Irf1 (interferon regulatory factor 1): involved in, ISO
- Rangap1 (RAN GTPase activating protein 1): involved in, ISO
- Src (src proto-oncogene, non-receptor tyrosine kinase): involved in, IGI with Ace (occurs in heart left ventricle; occurs in cardiac muscle cell) PMID:25017399
- Xbp1 (X-box binding protein 1): involved in, IDA PMID:23623498
- Zfp36l1 (zinc finger protein 36, C3H type-like 1): involved in, IDA PMID:19179481; ISS; IEA; ISO

Genes annotated directly: involved in, IEA (8):
- Fyn (Fyn proto-oncogene, Src family tyrosine kinase)
- Edn1 (endothelin 1)
- Plcb1 (phospholipase C, beta 1)
- Wnt1 (WNT family member 1)
- Por (cytochrome p450 oxidoreductase)
- Mdm2 (MDM2 proto-oncogene)
- Map1b (microtubule-associated protein 1B)
- Nkx6-1 (NK6 homeobox 1)

Further genes annotated to more specific terms (278):
A1bg, Abcg2, Ace, Actn2, Adcy6, Adcy8, Adipoq, Agt, Agtr1a, Agtr1b, Agtr2, Agtrap, Ahcyl1, Akr1c18, Akt1, Akt2, Akt3, Alas1, Ang2, Anxa5, Apc, Appl1, Ass1, Bcar1, Bcar3,
Bglap, Bglap2, Blvra, Blvrb, C2cd5, Ca2, Ca3, Cacna2d3, Camk2a, Capn10, Cav2, Cbs, Ccl2, Ccna2, Cdc6, Cdk2, Ceacam1, Ceacam2, Cfl1, Cflar, Col6a1, Cpeb1, Cpeb2, Cps1, Creb1,
Crhbp, Crhr1, Crhr2, Crk, Csrp3, Ctnnb1, Cul3, Cul5, Cul7, Cyba, Cyfip1, Ddr2, Dennd4c, Dnai1, Ednra, Eef2k, Eif4ebp1, Eif4ebp2, Enpp1, Eprs1, Errfi1, Fam114a1, Fbn1, Fbp1, Fbxw7as1,
Fbxw8, Fer, Fos, Foxc2, Foxe1, Foxo1, Foxo4, G6pc1, Gcg, Gcgr, Gck, Gclc, Gh, Ghr, Ghrhr, Ghsr, Glp1r, Glp2r, Gnas, Gnrhr, Got1, Gpam, Gpld1, Gpr173, Grb10,
Grb14, Grb2, Gsk3a, Gsk3b, Gstp1, Hdac9, Hmga1, Hmgcs2, Hras, Hsf1, Igf1, Igf1r, Igf2, Igfbp1, Inhba, Inhbb, Inpp5k, Ins1, Ins2, Insig1, Insig2, Insr, Insrr, Irs1, Irs2,
Irs3, Irs4, Itgb3, Jak1, Jak2, Jak3, Jun, Kat2b, Kbtbd2, Kdm6a, Klf11, Klf15, Klf2, Klf3, Klf4, Klf5, Lep, Lhcgr, Lpin1, Lpin2, Lpin3, Map2k1, Map3k7, Mapk1, Mapk3,
Mapkap1, Mas1, Mgarp, Mrgprh, Mtcl2, Mtor, Mup1, Mup11, Mup2, Mup3, Mup4, Mup5, Myo5a, Ndel1, Nfe2l2, Nfkb1, Nono, Nppa, Nr3c2, Nr4a1, Nr4a2, Nr4a3, Obp2a, Otop1, Pak1,
Parp1, Pck1, Pck2, Pcsk9, Pde3b, Pdk2, Pdk4, Pdpk1, Phip, Pik3ca, Pik3r1, Pik3r2, Pik3r3, Pklr, Pkm, Pou4f2, Pparg, Prkaca, Prkar1a, Prkcd, Prkci, Prkcz, Prkd1, Prkdc, Pten,
Ptk2, Ptpn1, Ptpn2, Ptpra, Pxn, Rab10, Rab13, Rab31, Rab8a, Rac1, Raf1, Rap1gds1, Rarres2, Rb1, Rbfox2, Rbx1, Reg1, Rela, Ren1, Ren2, Rhoq, Rnf7, Rpe65, Rps6kb1, Scnn1a,
Scnn1b, Scnn1g, Sgcb, Sgk1, Sh2b2, Shc1, Shoc2, Sik2, Sirt6, Slc25a33, Slc26a6, Slc27a1, Slc27a4, Slc2a4, Slc2a8, Slc30a10, Slc39a14, Slc9a1, Smarcc1, Socs2, Socs7, Sorbs1, Sos1, Sos2, Sp1,
Srebf1, Srsf3, Srsf5, Star, Stat3, Stat5a, Stat5b, Stat6, Stxbp4, Syap1, Tat, Tbc1d4, Tgfb1, Top1, Trarg1, Trib3, Tsc2, Tshr, Tyk2, Uchl3, Ucp2, Umodl1, Usf1, Vamp2, Wdtc1,
Ywhag, Zdhhc7, Zfp106

GO term: cellular response to peptide hormone stimulus
Any process that results in a change in state or activity of a cell (in terms of movement, secretion, enzyme production, gene expression, etc.) as a result of a peptide hormone stimulus. A peptide hormone is any of a class of peptides that are secreted into the blood stream and have endocrine functions in living animals.
Identifier: GO:0071375
Synonyms: cellular response to polypeptide hormone stimulus
Parent terms: is a cellular response to hormone stimulus; is a response to peptide hormone; is a cellular response to nitrogen compound; is a cellular response to oxygen-containing compound
Child terms with annotated genes: cellular response to insulin stimulus (178); cellular response to luteinizing hormone stimulus (6); cellular response to corticotropin-releasing hormone stimulus (5); cellular response to glucagon stimulus (12); cellular response to growth hormone stimulus (20); cellular response to gonadotropin-releasing hormone (7); cellular response to vasopressin (6); cellular response to angiotensin (41); cellular response to thyrotropin-releasing hormone (1); cellular response to insulin-like growth factor stimulus (15); cellular response to prolactin (4); cellular response to endothelin (13); cellular response to gastrin (1)
